Organism: Pseudomonas aeruginosa PAO1
Source: Gene Ontology annotations
Aspect: molecular function
Evidence codes: IBA biological aspect of ancestor; IEA electronic annotation

Genes annotated directly (3):
- PA0446 (hypothetical protein): enables, IBA
- PA3592 (hypothetical protein): enables, IBA
- PA0882 (hypothetical protein): enables, IBA

Genes annotated directly: enables, IEA (5):
dhcA, dhcB, PA0226, PA0227, PA5445

Further genes annotated to more specific terms (2):
- PA5299 (hypothetical protein)
- pvdF (pyoverdine synthetase F)

GO term: CoA-transferase activity
Catalysis of the transfer of a coenzyme A (CoA) group from one compound (donor) to another (acceptor).
Identifier: GO:0008410
Parent terms: is a transferase activity, transferring sulphur-containing groups
Child terms with annotated genes: succinyl-CoA:3-oxo-acid CoA-transferase activity (1); acetate CoA-transferase activity (2); formyl-CoA transferase activity (1); 3-oxoadipate CoA-transferase activity (4)
